Organism: Mus musculus
Source: TFLink, small-scale evidence

Targets (1):
- Bglap (bone gamma carboxyglutamate protein): inferred by curator [TRRUST]; PMID 18171674, 29087512

Transcription factor: Gtf2a2 (general transcription factor II A, 2)
